PD233822
Homo sapiens, Probes & Drugs

Targets (11):
- ALDH1A1 (aldehyde dehydrogenase 1 family member A1): biochemical pActivity 4.85
- AMPC: biochemical pActivity 4.1
- CASP1 (caspase 1): biochemical pActivity 5.9
- CASP7 (caspase 7): biochemical pActivity 5.8
- GAA (alpha glucosidase): biochemical pActivity 5.05
- GLA (galactosidase alpha): biochemical pActivity 4.85
- HPGD (15-hydroxyprostaglandin dehydrogenase): biochemical pActivity 4.9
- HSD17B10 (hydroxysteroid 17-beta dehydrogenase 10): biochemical pActivity 5.5
- KDM4E (lysine demethylase 4E): biochemical pActivity 5.15
- LEF: biochemical pActivity 5.6
- PKM (pyruvate kinase M1/2): biochemical pActivity 8.2
